PMC7316884 F1
Homo sapiens, Enrichr library PFOCR Pathways 2023

Study: PMC7316884
Set type: genes read from a pathway figure of a published paper
Resource: https://pfocr.wikipathways.org/

Genes (9):
TNF CERS2 TLR4 KDSR CERS3 CERS5 CERS1 CERS6 CERS4
